# PMC10982379__F1

Organism: Homo sapiens
Source: Harmonizome dataset PFOCR Pathway Figure Associations 2024
Set type: pathway
Association: protein-pathway associations extracted from figures in published literature
Measurement: association by literature curation

Ferroptosis by PI3K/Akt signaling pathway: a promising therapeutic axis in cancer (Pathway Figure Optical Character Recognition, )

Genes (9):
LPCAT3, GPX4, STEAP3, GLS, ACSL4, SLC1A5, GSS, TF, ALOX15

Study: PMC10982379
Link: https://pfocr.wikipathways.org/figures/PMC10982379__F1.html
